# Foot Deformities

Organism: Homo sapiens
Source: DisGeNET, all sources
Class: Anatomical Abnormality

Score 0.3 or more (2):
SMARCD1, PIGB

Score 0.1 to 0.3 (53):
- MPZ (myelin protein zero)
- CNTNAP1 (contactin associated protein 1)
- ALPL (alkaline phosphatase, biomineralization associated)
- CHD3 (chromodomain helicase DNA binding protein 3)
- CHRNG (cholinergic receptor nicotinic gamma subunit)
- COL2A1 (collagen type II alpha 1 chain)
- CPT2 (carnitine palmitoyltransferase 2)
- DHODH (dihydroorotate dehydrogenase (quinone))
- DYNC1H1 (dynein cytoplasmic 1 heavy chain 1)
- EXT1 (exostosin glycosyltransferase 1)
- GATA1 (GATA binding protein 1)
- HINT1 (histidine triad nucleotide binding protein 1)
- HK1 (hexokinase 1)
- IGF2 (insulin like growth factor 2)
- IGHMBP2 (immunoglobulin mu DNA binding protein 2)
- LMNA (lamin A/C)
- MYH3 (myosin heavy chain 3)
- MYO9A (myosin IXA)
- SLC18A2 (solute carrier family 18 member A2)
- SLC25A1 (solute carrier family 25 member 1)
- SYT1 (synaptotagmin 1)
- TCF20 (transcription factor 20)
- TYROBP (transmembrane immune signaling adaptor TYROBP)
- UROS (uroporphyrinogen III synthase)
- VRK1 (VRK serine/threonine kinase 1)
- YARS1 (tyrosyl-tRNA synthetase 1)
- CCN6 (cellular communication network factor 6)
- MCM3AP (minichromosome maintenance complex component 3 associated protein)
- TRIP11 (thyroid hormone receptor interactor 11)
- ADAMTS3 (ADAM metallopeptidase with thrombospondin type 1 motif 3)
- SPTLC2 (serine palmitoyltransferase long chain base subunit 2)
- SLC9A6 (solute carrier family 9 member A6)
- CCT5 (chaperonin containing TCP1 subunit 5)
- VPS13A (vacuolar protein sorting 13 homolog A)
- ATP13A2 (ATPase cation transporting 13A2)
- CLCF1 (cardiotrophin like cytokine factor 1)
- AUTS2 (activator of transcription and developmental regulator AUTS2)
- SACS (sacsin molecular chaperone)
- SLC17A5 (solute carrier family 17 member 5)
- SLC25A24 (solute carrier family 25 member 24)
- EXOSC3 (exosome component 3)
- KMT5B (lysine methyltransferase 5B)
- TMEM216 (transmembrane protein 216)
- DARS2 (aspartyl-tRNA synthetase 2, mitochondrial)
- ATAD3A (ATPase family AAA domain containing 3A)
- INPP5E (inositol polyphosphate-5-phosphatase E)
- TRPV4 (transient receptor potential cation channel subfamily V member 4)
- VPS33A (VPS33A core subunit of CORVET and HOPS complexes)
- FAT4 (FAT atypical cadherin 4)
- MYH14 (myosin heavy chain 14)
- PANK2 (pantothenate kinase 2)
- CCBE1 (collagen and calcium binding EGF domains 1)
- H19 (H19 imprinted maternally expressed transcript)

Score below 0.1, mostly text-mined (11):
PMP22, GDF5, ALB, COL12A1, EEC1, GJB1, HOXD13, SMN1, SMN2, GDAP1, SYT2

UMLS: C0016506
